GO term: acylglycerol O-acyltransferase activity
Species: Canis lupus familiaris
Database: Gene Ontology annotations
Description: Catalysis of the transfer of an acyl group to an oxygen atom on the acylglycerol molecule.
Identifier: GO:0016411
Parent terms: is a acyltransferase activity, transferring groups other than amino-acyl groups
Child terms with annotated genes: 1-acylglycerol-3-phosphate O-acyltransferase activity (10); 2-acylglycerol O-acyltransferase activity (5); diacylglycerol O-acyltransferase activity (5); mono-olein transacylation activity (2); diolein transacylation activity (3)
Aspect: molecular function
Evidence codes: IEA electronic annotation; ISS sequence or structural similarity

Genes annotated directly (2):
- PNPLA2 (patatin like phospholipase domain containing 2): enables, IEA
- PLA2G15 (phospholipase A2 group XV): enables, ISS; IEA

Further genes annotated to more specific terms (16):
- AGPAT4 (1-acylglycerol-3-phosphate O-acyltransferase 4)
- PNPLA5 (patatin like phospholipase domain containing 5)
- DGAT2 (diacylglycerol O-acyltransferase 2)
- AGPAT5 (1-acylglycerol-3-phosphate O-acyltransferase 5)
- AGPAT3 (1-acylglycerol-3-phosphate O-acyltransferase 3)
- MOGAT1 (monoacylglycerol O-acyltransferase 1)
- GPAT3 (glycerol-3-phosphate acyltransferase 3)
- DGAT1 (diacylglycerol O-acyltransferase 1)
- MOGAT3 (monoacylglycerol O-acyltransferase 3)
- ABHD5 (abhydrolase domain containing 5, lysophosphatidic acid acyltransferase)
- LPCAT2 (lysophosphatidylcholine acyltransferase 2)
- AGPAT1 (1-acylglycerol-3-phosphate O-acyltransferase 1)
- PNPLA3 (patatin like phospholipase domain containing 3)
- LCLAT1 (lysocardiolipin acyltransferase 1)
- MOGAT2 (monoacylglycerol O-acyltransferase 2)
- AGPAT2 (1-acylglycerol-3-phosphate O-acyltransferase 2)
